# histone mRNA catabolic process

Organism: Canis lupus familiaris
Source: Gene Ontology annotations
Aspect: biological process
Evidence codes: IBA biological aspect of ancestor; IEA electronic annotation

The chemical reactions and pathways resulting in the breakdown of histone messenger RNA (mRNA).

Genes annotated directly (1):
- EXOSC10 (exosome component 10): involved in, IBA; IEA

Genes annotated directly: involved in, IEA (6):
MTPAP, UPF1, EXOSC4, LSM1, ATM, TENT2

Further genes annotated to more specific terms (1):
SSB

Identifier: GO:0071044
Parent terms: is a nuclear-transcribed mRNA catabolic process; is a histone mRNA metabolic process
Child terms with annotated genes: nuclear histone mRNA catabolic process (1)
